Therapeutic Target Database, literature-reported target

Drugs by highest clinical status
Investigative: Piceatannol (inhibitor)

Function: Regulates the transcription of type I IFN genes (IFN-alpha and IFN-beta) and IFN-stimulated genes (ISG) by binding to an interferon-stimulated response element (ISRE) in their promoters. Acts as a more potent activator of the IFN-beta (IFNB) gene than the IFN-alpha (IFNA) gene and plays a critical role in both the early and late phases of the IFNA/B gene induction. Found in an inactive form in the cytoplasm of uninfected cells and following viral infection, double-stranded RNA (dsRNA), or toll-like receptor (TLR) signaling, is phosphorylated by IKBKE and TBK1 kinases. This induces a conformational change, leading to its dimerization and nuclear localization and association with CREB binding protein (CREBBP) to form dsRNA-activated factor 1 (DRAF1), a complex which activates the transcription of the type I IFN and ISG genes. Can activate distinct gene expression programs in macrophages and can induce significant apoptosis in primary macrophages. Key transcriptional regulator of type I interferon (IFN)-dependent immune responses which plays a critical role in the innate immune response against DNA and RNA viruses.
Synonyms: IRF-3
Gene: IRF3
Target: Interferon regulatory factor 3 (IRF3)
